# PMC4260983 F1

Organism: Homo sapiens
Source: Enrichr library PFOCR Pathways 2023
Set type: genes read from a pathway figure of a published paper
Resource: https://pfocr.wikipathways.org/

Genes (10):
CYP1B1, AR, SRD5A2, SRD5A1, COMT, HSD3B1, CYP1A1, HSD3B6, HSD3B3, HSD3B2

Study: PMC4260983
